Loratadine
Homo sapiens, Harmonizome dataset DrugBank Drug Targets

Link: http://www.drugbank.ca/drugs/DB00455
Set type: drug
Association: protein-drug associations by manual literature curation
Measurement: association by literature curation

Genes (7):
ABCB1, CYP2C19, CYP2C8, CYP2C9, CYP2D6, CYP3A4, HRH1
